Gene set: ENDOMETRIAL CARCINOMA
Species: Homo sapiens
Database: Enrichr library ClinVar 2025
Set type: genes associated with a disease
Resource: https://www.ncbi.nlm.nih.gov/clinvar/

Genes (27):
AREL1, ATM, BARD1, BRAF, BRCA1, BRCA2, CHEK2, DHFR, EGFR, FGFR2, FZR1, MLH1, MLH3, MSH2, MSH3, MSH6, MUTYH, NRAS, PALB2, PMS2, POLD1, POLE, PROC, PTEN, RAD51C,
STK11, TP53
